Organism: Xenopus laevis
Source: Alliance of Genome Resources disease annotations
Evidence codes: IEA electronic annotation

Associated genes (2):
- rusc2.L (RUN and SH3 domain containing 2 L homeolog): implicated via orthology, IEA based on RUSC2 (Hsa)
- rusc2.S (RUN and SH3 domain containing 2 S homeolog): implicated via orthology, IEA based on RUSC2 (Hsa)

Disease: autosomal recessive intellectual developmental disorder 61
An autosomal recessive intellectual developmental disorder that has material basis in homozygous mutation in the RUN and SH3 domain containing 2 gene (RUSC2) on chromosome 9p13.
Identifier: DOID:0080239
Synonyms: Alwadei syndrome; autosomal recessive mental retardation 61; INTELLECTUAL DISABILITY, AUTOSOMAL RECESSIVE 61; MRT61
Parent terms: is a autosomal recessive intellectual developmental disorder
